Organism: Homo sapiens
Source: miEAA, NPInter precursor

microRNAs (1):
- hsa-mir-320a

microRNA set: KIAA0368
